Organism: Saccharomyces cerevisiae S288C
Source: Saccharomyces Genome Database phenotype annotations

Genes whose perturbation gives this phenotype (297):
- ACB1: null, systematic mutation set, greatly decreased PMID:17989363
- ADH7: null, systematic mutation set PMID:17989363
- AIM14: null, classical genetics, SC-galactose, reduction in the formation of elongated cells using galactose-induced filamentous growth PMID:33671669
- AIM2: overexpression, systematic mutation set PMID:17989363
- AIM44: overexpression, systematic mutation set, greatly decreased PMID:17989363
- AMN1: null, systematic mutation set, greatly decreased PMID:17989363
- ANB1 (translation elongation factor eIF-5A): null, systematic mutation set, greatly decreased PMID:17989363
- ANK1: null, systematic mutation set PMID:17989363
- APJ1: null, systematic mutation set PMID:17989363
- APM4: null, homozygous diploid PMID:24460703
- APQ12: null, systematic mutation set PMID:17989363
- ARC1: null, systematic mutation set, greatly decreased PMID:17989363
- AST2: null, systematic mutation set PMID:17989363
- ATG1: overexpression, classical genetics, low-nitrogen medium + 1% butanol PMID:17700056
- ATG16: null, systematic mutation set PMID:17989363
- ATG17: overexpression, classical genetics, low-nitrogen medium + 1% butanol PMID:17700056
- ATG19: overexpression, classical genetics, low-nitrogen medium + 1% butanol PMID:17700056
- ATG22: null, systematic mutation set PMID:17989363
- ATG23: overexpression, classical genetics, low-nitrogen medium + 1% butanol PMID:17700056
- ATG29: overexpression, classical genetics, low-nitrogen medium + 1% butanol PMID:17700056
- ATG3: overexpression, classical genetics, low-nitrogen medium + 1% butanol PMID:17700056
- ATG32: null, systematic mutation set, greatly decreased PMID:17989363
- ATG7: overexpression, classical genetics, low-nitrogen medium + 1% butanol PMID:17700056
- ATP14 (F1F0 ATP synthase subunit h): null, systematic mutation set, greatly decreased PMID:17989363
- AVO2 (Avo2p): null, systematic mutation set, greatly decreased PMID:17989363
- BCD1: unspecified, systematic mutation set, greatly decreased PMID:17989363
- BDF1: null, systematic mutation set, greatly decreased PMID:17989363
- BDH1: overexpression, systematic mutation set, greatly decreased PMID:17989363
- BOI2: null, systematic mutation set PMID:17989363
- BRE5: null, systematic mutation set PMID:17989363
- BUD14: null, systematic mutation set PMID:17989363
- BUD2: null, systematic mutation set, greatly decreased PMID:17989363
- CBF2 (Cbf2p): null, systematic mutation set, greatly decreased PMID:17989363
- CBK1: null, systematic mutation set PMID:17989363
- CCR4: null, classical genetics PMID:22595243
- CCT7: overexpression, systematic mutation set, greatly decreased PMID:17989363
- CDC25: null, systematic mutation set PMID:17989363
- CDC55 (protein phosphatase 2A regulatory subunit CDC55): null, systematic mutation set, greatly decreased PMID:17989363
- CDH1: null, systematic mutation set, greatly decreased PMID:17989363
- CHS2: null, systematic mutation set PMID:17989363
- CIN1: null, systematic mutation set PMID:17989363
- CIN4: null, systematic mutation set, greatly decreased PMID:17989363
- CLA4: null, systematic mutation set, greatly decreased PMID:17989363
- CLD1: null, systematic mutation set PMID:17989363
- COA1: null, systematic mutation set PMID:17989363
- COQ9: overexpression, systematic mutation set, greatly decreased PMID:17989363
- COS6: null, systematic mutation set PMID:17989363
- CPS1 (Gly-Xaa carboxypeptidase): null, systematic mutation set, greatly decreased PMID:17989363
- CRN1: null, systematic mutation set PMID:17989363
- CTP1: null, systematic mutation set PMID:17989363
- CYK3: null, systematic mutation set, greatly decreased PMID:17989363
- CYS3: unspecified, systematic mutation set, greatly decreased PMID:17989363
- DAL81: null, systematic mutation set, greatly decreased PMID:17989363
- DBP3: null, systematic mutation set, greatly decreased PMID:17989363
- DHH1: null, classical genetics PMID:22595243
- DMA1: null, systematic mutation set PMID:17989363
- DPH5: null, systematic mutation set, greatly decreased PMID:17989363
- EAF3: null, systematic mutation set PMID:17989363
- EEB1: null, systematic mutation set PMID:17989363
- EFM4: null, systematic mutation set, greatly decreased PMID:17989363
- EFT1: null, systematic mutation set PMID:17989363
- EKI1 (bifunctional choline kinase/ethanolamine kinase EKI1): null, systematic mutation set PMID:17989363
- ELP2 (Elongator subunit ELP2): null, systematic mutation set, greatly decreased PMID:17989363
- EMP65: null, systematic mutation set PMID:17989363
- ENV7: overexpression, systematic mutation set, greatly decreased PMID:17989363
- EPO1: null, systematic mutation set PMID:17989363
- FEX2: null, systematic mutation set, greatly decreased PMID:17989363
- FIG4: null, systematic mutation set PMID:17989363
- FIS1: null, systematic mutation set PMID:17989363
- FIT2: null, systematic mutation set PMID:17989363
- FIT3: null, systematic mutation set PMID:17989363
- FLO8: null, systematic mutation set PMID:17989363
- FLO9: null, systematic mutation set, greatly decreased PMID:17989363
- FMC1 (Fmc1p): null, systematic mutation set, greatly decreased PMID:17989363
- FMP25: null, systematic mutation set PMID:17989363
- FSH2: null, systematic mutation set PMID:17989363
- FTR1: null, systematic mutation set, greatly decreased PMID:17989363
- FUR1 (uracil phosphoribosyltransferase): null, systematic mutation set, greatly decreased PMID:17989363
- FYV8: overexpression, systematic mutation set, greatly decreased PMID:17989363
- GEP3: null, systematic mutation set PMID:17989363
- GLN1: null, systematic mutation set, greatly decreased PMID:17989363
- GLN3: null, systematic mutation set PMID:17989363
- GNA1 (glucosamine 6-phosphate N-acetyltransferase): overexpression, systematic mutation set, greatly decreased PMID:17989363
- GPA2: null, systematic mutation set, greatly decreased PMID:17989363
- GPR1: null, systematic mutation set, greatly decreased PMID:17989363
- GTR1: null, systematic mutation set PMID:17989363
- GUS1: null, systematic mutation set, greatly decreased PMID:17989363
- HAP4: null, systematic mutation set PMID:17989363
- HDA2: null, systematic mutation set, greatly decreased PMID:17989363
- HIR2: null, systematic mutation set, greatly decreased PMID:17989363
- HOS4: null, systematic mutation set PMID:17989363
- HSP31: null, systematic mutation set, greatly decreased PMID:17989363
- HST2: null, systematic mutation set, greatly decreased PMID:17989363
- HTA1: null, systematic mutation set, greatly decreased PMID:17989363
- HXT4: null, systematic mutation set PMID:17989363
- IFM1: null, systematic mutation set, greatly decreased PMID:17989363
- INH1: null, systematic mutation set PMID:17989363
- IZH2: overexpression, systematic mutation set, greatly decreased PMID:17989363; overexpression, classical genetics PMID:22009226
- IZH3: overexpression, systematic mutation set PMID:17989363; overexpression, classical genetics PMID:22009226
- KAP123: null, systematic mutation set PMID:17989363
- KCS1: unspecified, homozygous diploid, low nitrogen, significant reduction in surface filamentation relative to wt PMID:38224949
- KEL1: null, systematic mutation set, greatly decreased PMID:17989363
- KEL2: null, systematic mutation set PMID:17989363
- KGD4: null, systematic mutation set PMID:17989363
- KIC1: null, systematic mutation set, greatly decreased PMID:17989363
- KIN2: null, systematic mutation set PMID:17989363
- KNS1: null, systematic mutation set PMID:17989363
- KSP1: null, classical genetics PMID:18417610; unspecified, classical genetics, filamentous growth conditions PMID:18417610; reduction of function, homozygous diploid, SLAD, Kinase-defective strain exhibits decreased surface filamentation relative to wild type on medium wit PMID:31455721
- KSS1 (mitogen-activated serine/threonine-protein kinase KSS1): null, classical genetics PMID:18417610
- LAA2: overexpression, systematic mutation set PMID:17989363
- LAP3: overexpression, systematic mutation set PMID:17989363
- LDB17: overexpression, systematic mutation set PMID:17989363
- LSM3: null, systematic mutation set, greatly decreased PMID:17989363
- LTO1 (ribosome biosynthesis protein LTO1): overexpression, systematic mutation set PMID:17989363
- MAF1: overexpression, systematic mutation set PMID:17989363
- MCM16: null, systematic mutation set PMID:17989363
- MCM2: null, systematic mutation set PMID:17989363
- MCM7: null, systematic mutation set PMID:17989363
- MCP1: null, systematic mutation set PMID:17989363
- MDJ1: null, systematic mutation set PMID:17989363
- MDM10: null, systematic mutation set PMID:17989363
- MDM30: null, systematic mutation set PMID:17989363
- MEF2: null, systematic mutation set, greatly decreased PMID:17989363
- MET5: null, systematic mutation set PMID:17989363
- MGM101: null, systematic mutation set PMID:17989363
- MGR1: null, systematic mutation set, greatly decreased PMID:17989363
- MHO1: overexpression, systematic mutation set PMID:17989363
- MHR1: null, systematic mutation set PMID:17989363
- MKS1 (Mks1p): null, systematic mutation set, greatly decreased PMID:17989363; overexpression, systematic mutation set PMID:17989363
- MLS1 (malate synthase MLS1): overexpression, systematic mutation set PMID:17989363
- MMF1: null, systematic mutation set PMID:17989363
- MMM1: null, systematic mutation set, greatly decreased PMID:17989363
- MNN5: null, systematic mutation set PMID:17989363
- MOT3 (Mot3p): overexpression, systematic mutation set PMID:17989363; null, classical genetics PMID:23388641
- MRH4: null, systematic mutation set PMID:17989363
- MRX3: null, systematic mutation set, greatly decreased PMID:17989363
- MSK1: null, systematic mutation set PMID:17989363; overexpression, systematic mutation set PMID:17989363
- MSN1 (Msn1p): null, systematic mutation set PMID:17989363
- MSN2: null, systematic mutation set PMID:17989363
- MST1 (threonine--tRNA ligase MST1): null, systematic mutation set, greatly decreased PMID:17989363
- MSW1: null, systematic mutation set, greatly decreased PMID:17989363; overexpression, systematic mutation set PMID:17989363
- NCP1: null, classical genetics, reduction in branching and elongation PMID:17895367
- NCW1: null, systematic mutation set PMID:17989363
- NDE1: null, systematic mutation set, greatly decreased PMID:17989363
- NMA1: null, systematic mutation set, greatly decreased PMID:17989363
- NOG2: null, systematic mutation set PMID:17989363
- NPR3: null, systematic mutation set PMID:17989363
- NRM1: null, systematic mutation set PMID:17989363
- NUP159: null, systematic mutation set, greatly decreased PMID:17989363
- OLA1: null, systematic mutation set, greatly decreased PMID:17989363
- OPI3: null, systematic mutation set, greatly decreased PMID:17989363
- OST4: overexpression, systematic mutation set PMID:17989363
- PAU4: null, systematic mutation set PMID:17989363
- PDE2: null, systematic mutation set PMID:17989363
- PDR11 (ATP-binding cassette multidrug transporter PDR11): null, systematic mutation set PMID:17989363
- PDR5: null, systematic mutation set PMID:17989363
- PEA2: null, systematic mutation set, greatly decreased PMID:17989363; reduction of function, classical genetics PMID:25144783
- PEP12: unspecified, systematic mutation set PMID:17989363
- PEX12: overexpression, systematic mutation set PMID:17989363
- PEX28: null, systematic mutation set, greatly decreased PMID:17989363
- PHD1: null, systematic mutation set, greatly decreased PMID:17989363
- PHO12: null, systematic mutation set, greatly decreased PMID:17989363
- PHO23: null, systematic mutation set, greatly decreased PMID:17989363
- PMA2: null, systematic mutation set, greatly decreased PMID:17989363
- POP2: null, classical genetics PMID:22595243
- PPN2: null, systematic mutation set PMID:17989363
- PPX1 (exopolyphosphatase): null, systematic mutation set PMID:17989363
- PRM6: null, systematic mutation set PMID:17989363
- PRP22: null, systematic mutation set PMID:17989363
- PRP42: null, systematic mutation set PMID:17989363
- PRY1: null, systematic mutation set PMID:17989363
- PSK2: null, systematic mutation set PMID:17989363
- PTC7: null, systematic mutation set PMID:17989363
- PUF4: null, systematic mutation set PMID:17989363
- PUS5: null, systematic mutation set, greatly decreased PMID:17989363
- PWP2: null, systematic mutation set PMID:17989363
- QCR9 (ubiquinol--cytochrome-c reductase subunit 9): null, systematic mutation set PMID:17989363
- RAD27: null, systematic mutation set, greatly decreased PMID:17989363
- RAS2: null, systematic mutation set, greatly decreased PMID:17989363
- RBD2: null, systematic mutation set, greatly decreased PMID:17989363
- REB1: null, systematic mutation set, greatly decreased PMID:17989363
- RER2: null, systematic mutation set, greatly decreased PMID:17989363
- RFU1: null, systematic mutation set PMID:17989363
- RGI2: null, systematic mutation set PMID:17989363
- RGT2: overexpression, systematic mutation set, greatly decreased PMID:17989363
- RIM1: null, systematic mutation set, greatly decreased PMID:17989363
- RIM13: null, systematic mutation set, greatly decreased PMID:17989363
- RIM8: null, systematic mutation set PMID:17989363
- RIM9: null, systematic mutation set, greatly decreased PMID:17989363
- RMI1: null, systematic mutation set PMID:17989363
- ROM1: null, systematic mutation set PMID:17989363
- RPL12A: null, systematic mutation set, greatly decreased PMID:17989363
- RPL14B: null, systematic mutation set PMID:17989363
- RPL18B: null, systematic mutation set, greatly decreased PMID:17989363
- RPL20B (60S ribosomal protein eL20 RPL20B): null, systematic mutation set PMID:17989363
- RPL21B: overexpression, systematic mutation set PMID:17989363
- RPL34A: null, systematic mutation set PMID:17989363
- RPO21: null, systematic mutation set, greatly decreased PMID:17989363
- RPO41 (DNA-directed RNA polymerase): null, systematic mutation set PMID:17989363
- RPP0: null, systematic mutation set, greatly decreased PMID:17989363
- RPS0A: null, systematic mutation set, greatly decreased PMID:17989363
- RPS19B: null, systematic mutation set PMID:17989363
- RPS26A: null, systematic mutation set PMID:17989363
- RPS27A: null, systematic mutation set, greatly decreased PMID:17989363
- RPS9A: overexpression, systematic mutation set PMID:17989363
- RSC30: null, systematic mutation set PMID:17989363
- SBA1: null, systematic mutation set PMID:17989363
- SEC18: overexpression, systematic mutation set, greatly decreased PMID:17989363
- SIN4: null, systematic mutation set, greatly decreased PMID:17989363
- SIP1: null, systematic mutation set PMID:17989363
- SIR4: null, systematic mutation set PMID:17989363
- SKG1: null, systematic mutation set PMID:17989363
- SLI1: overexpression, systematic mutation set, greatly decreased PMID:17989363
- SLK19: null, systematic mutation set, greatly decreased PMID:17989363
- SMK1: null, systematic mutation set PMID:17989363
- SMU2: null, systematic mutation set, greatly decreased PMID:17989363
- SNC1: overexpression, systematic mutation set PMID:17989363
- SNF11: null, systematic mutation set PMID:17989363
- SNO4: null, systematic mutation set PMID:17989363
- SNX4: overexpression, classical genetics, low-nitrogen medium + 1% butanol PMID:17700056
- SNZ2: overexpression, systematic mutation set, greatly decreased PMID:17989363
- SOK1: overexpression, systematic mutation set PMID:17989363
- SPA2: null, systematic mutation set, greatly decreased PMID:17989363
- SPC110: null, systematic mutation set PMID:17989363
- SPH1: null, systematic mutation set PMID:17989363
- SPO11: null, systematic mutation set, greatly decreased PMID:17989363
- SPO75 (Spo75p): null, systematic mutation set, greatly decreased PMID:17989363
- SPT6: null, systematic mutation set, greatly decreased PMID:17989363
- SRO7: null, systematic mutation set PMID:17989363
- SRP1: null, systematic mutation set, greatly decreased PMID:17989363
- SSH4: overexpression, systematic mutation set, greatly decreased PMID:17989363
- SSN8: null, systematic mutation set, greatly decreased PMID:17989363
- STM1 (Stm1p): null, systematic mutation set, greatly decreased PMID:17989363
- STS1: overexpression, systematic mutation set PMID:17989363
- SUR1: null, systematic mutation set PMID:17989363
- SUV3: null, systematic mutation set, greatly decreased PMID:17989363
- SWD2: overexpression, systematic mutation set, greatly decreased PMID:17989363
- TCP1: null, systematic mutation set PMID:17989363
- TEC1: null, systematic mutation set, greatly decreased PMID:17989363
- TIF6 (translation initiation factor 6): null, systematic mutation set PMID:17989363
- TKL1: overexpression, systematic mutation set PMID:17989363
- TOF2: null, systematic mutation set, greatly decreased PMID:17989363
- TOS4: null, systematic mutation set PMID:17989363
- TPK2: null, systematic mutation set, greatly decreased PMID:17989363; null, classical genetics PMID:18417610
- TRM2: overexpression, systematic mutation set PMID:17989363
- TRM9: null, systematic mutation set PMID:17989363
- TSA1: overexpression, systematic mutation set PMID:17989363
- UBR1: null, systematic mutation set, greatly decreased PMID:17989363
- UTP10: null, systematic mutation set, greatly decreased PMID:17989363
- UTP25: null, systematic mutation set, greatly decreased PMID:17989363
- UTP5: null, systematic mutation set, greatly decreased PMID:17989363
- VAC7: overexpression, systematic mutation set, greatly decreased PMID:17989363
- VHR2: null, systematic mutation set, greatly decreased PMID:17989363
- VID30 (glucose-induced degradation complex subunit VID30): null, systematic mutation set PMID:17989363
- VPS4: null, systematic mutation set PMID:17989363
- VPS53: overexpression, systematic mutation set, greatly decreased PMID:17989363
- VTS1: overexpression, systematic mutation set PMID:17989363
- WHI2: null, systematic mutation set, greatly decreased PMID:17989363
- YAP5: null, systematic mutation set PMID:17989363
- YBR116C: null, systematic mutation set PMID:17989363
- YCL042W: null, systematic mutation set PMID:17989363
- YCR006C: null, systematic mutation set PMID:17989363
- YDR133C: null, systematic mutation set, greatly decreased PMID:17989363
- YDR262W: null, systematic mutation set PMID:17989363
- YDR278C: null, systematic mutation set, greatly decreased PMID:17989363
- YDR514C: null, systematic mutation set PMID:17989363
- YEL045C: null, systematic mutation set PMID:17989363
- YEL073C: null, systematic mutation set PMID:17989363
- YEL075C: null, systematic mutation set, greatly decreased PMID:17989363
- YER189W: null, systematic mutation set PMID:17989363
- YGL177W: null, systematic mutation set PMID:17989363
- YGR050C: null, systematic mutation set PMID:17989363
- YGR161W-A: null, systematic mutation set PMID:17989363
- YGR273C: null, systematic mutation set PMID:17989363
- YHK8: overexpression, systematic mutation set, greatly decreased PMID:17989363
- YHR033W: null, systematic mutation set, greatly decreased PMID:17989363
- YIM1: null, systematic mutation set PMID:17989363
- YIR042C: null, systematic mutation set, greatly decreased PMID:17989363
- YJL195C: null, systematic mutation set PMID:17989363
- YJR028W: null, systematic mutation set PMID:17989363
- YLR112W: null, systematic mutation set PMID:17989363
- YLR460C: null, systematic mutation set PMID:17989363
- YML009C-A: null, systematic mutation set PMID:17989363
- YMR046C: null, systematic mutation set PMID:17989363
- YMR135W-A: null, systematic mutation set, greatly decreased PMID:17989363
- YND1: null, systematic mutation set, greatly decreased PMID:17989363
- YNL019C: overexpression, systematic mutation set PMID:17989363
- YNL092W: null, systematic mutation set PMID:17989363
- YNL184C: null, systematic mutation set, greatly decreased PMID:17989363
- YNL320W: overexpression, systematic mutation set PMID:17989363
- YOL107W: null, systematic mutation set PMID:17989363
- YOR268C: null, systematic mutation set PMID:17989363
- YOR300W: null, systematic mutation set PMID:17989363
- YOR343C: null, systematic mutation set PMID:17989363
- YOX1: null, systematic mutation set, greatly decreased PMID:17989363
- YRO2: null, systematic mutation set PMID:17989363
- YTA7: null, systematic mutation set, greatly decreased PMID:17989363

Further genes annotated to more specific terms (17):
ASH1, DLD3, FIG1, FLO11, HMI1, MEP1, MEP2, MEP3, MGA1, MRP21, MSB2, MSS11, PTP3, SKN7, STE11, STE12, STE7

Phenotype: filamentous growth: decreased
Growth in a threadlike, filamentous shape.
Child terms with annotated genes: filamentous growth: decreased (butan-1-ol) (17); filamentous growth: decreased (isoamylol) (1); filamentous growth: decreased (hydroxyurea) (4)
